# magnesium ion binding

Organism: Canis lupus familiaris
Source: Gene Ontology annotations
Aspect: molecular function
Evidence codes: IBA biological aspect of ancestor; IEA electronic annotation; ISS sequence or structural similarity

Binding to a magnesium (Mg) ion.

Genes annotated directly (9):
- ATP4A (ATPase H+/K+ transporting subunit alpha): enables, IEA; ISS
- DUT (deoxyuridine triphosphatase): enables, IEA; IBA
- HPRT1 (hypoxanthine phosphoribosyltransferase 1): enables, IEA; ISS; IBA
- IDH3A (isocitrate dehydrogenase (NAD(+)) 3 catalytic subunit alpha): enables, IEA; ISS
- MSH2 (mutS homolog 2): contributes to, IEA
- MSH6 (mutS homolog 6): contributes to, IEA
- RAN (RAN, member RAS oncogene family): enables, ISS
- TUFM (Tu translation elongation factor, mitochondrial): enables, ISS
- XYLT2 (xylosyltransferase 2): enables, ISS; IEA

Genes annotated directly: enables, IEA (199):
A0A8I3ML02, A0A8I3MNV6, A0A8I3N1E7, A0A8I3NS85, A0A8I3PFD6, A0A8I3PM89, A0A8I3Q7R7, A0A8I3RUK5, A0A8I3RXP1, AASDHPPT, ABL1, ABL2, ADCY1, ADCY10, ADCY2, ADCY3, ADCY4, ADCY5, ADCY6, ADCY7, ADCY9, ADPGK, ADPRH, ADPRHL1, ADSS1,
ADSS2, ANGEL2, ARL3, ATP10A, ATP10B, ATP10D, ATP11A, ATP11B, ATP11C, ATP8A1, ATP8A2, ATP8B1, ATP8B2, ATP8B4, ATP9A, ATP9B, BRSK1, CDC123, CDC42BPG, CDK2, CIB1, CIB2, CILK1, COMT, DCTPP1,
DHX36, DIS3L2, DRG1, DRG2, DYRK2, ENDOG, ENDOV, ENO1, ENO2, ENO3, ENO4, ENOPH1, ENOSF1, ERN1, ERN2, EXD2, EYA2, FOXK2, GCLC, GEM, GEN1, GSS, GTPBP10, GTPBP3, GTPBP4,
GTPBP6, GTPBP8, GUCY1A1, GUCY1A2, GUCY2C, GUCY2D, GUCY2F, HACL1, HACL2, HMGCL, IDH1, IDH2, IDH3B, IDH3G, ILK, IMPA1, IRAK4, ITPK1, LATS1, LIG4, LOC119881735, LOC481394, LOC486036, LOC611901, LRRK2,
MAP2K7, MAP3K20, MAP3K5, MAP3K6, MAP3K7, MAPK12, MARK2, MAST1, MAST2, MAST3, MAST4, MTG2, MTPAP, NIM1K, NLK, NPR1, NPR2, NT5C1A, NT5C1B, NT5C3A, NT5C3B, NUAK2, NUDT16, NUDT19, NUDT3,
NUDT7, NUDT8, OLA1, OXSR1, PCK1, PDE2A, PDXP, PGM1, PGM2, PGM3, PGM5, PGP, PIF1, PINK1, PKLR, PKM, PLK1, PLSCR1, PLSCR3, POLH, POLK, POLM, POLQ, POLR1A, POLR3A,
PPA1, PPA2, PPM1A, PPM1B, PPM1N, PRIM1, PRKACA, PRPS1, PRPS1L1, PRPS2, PRPSAP1, PRPSAP2, PSPH, RAP2A, REV1, REXO2, RNASEH1, RP2, RPS6KA1, RPS6KA2, RPS6KA3, RPS6KA5, RPS6KA6, SGSM2, SIK1,
SNCA, SNRK, SPHK1, SRPK2, STK11, STK26, STK3, SUCLA2, SUCLG2, TDG, TDP2, THG1L, TKT, TREX1, TSSK1, TSSK2, TSSK3, TSSK4, TSSK6, UBA2, WEE1, WEE2, WRN, XXYLT1

Genes annotated directly: enables, IBA; IEA (6):
- CIB3 (calcium and integrin binding family member 3)
- CIB4 (calcium and integrin binding family member 4)
- FEN1 (flap structure-specific endonuclease 1)
- THTPA (thiamine triphosphatase)
- A0A8I3NBQ2
- EPHX2 (epoxide hydrolase 2)

Identifier: GO:0000287
Synonyms: magnesium binding; Mg binding
Parent terms: is a metal ion binding
